# MP:0001924 infertility

Organism: Mus musculus
Source: Enrichr library MGI Mammalian Phenotype 2017
Set type: genes associated with a phenotype

Genes (98):
Ache, Agtpbp1, Aire, Akap12, Ank1, Aqp2, Atm, Atp2b2, Bicc1, Bmal1, Cacna1a, Cbx3, Ccnb1ip1, Cdk2, Clcn1, Col4a1, Cpe, Cplx1, Ddr2, Dmc1, Dnmt3l, Duox2, Efemp1, Ercc1, Esr1,
Evc, Fancd2, Fancg, Fgf23, Foxj1, Gadd45g, Gnao1, Hcn2, Hmga2, Hmox1, Hnf1a, Hoxa11, Hoxa13, Igf1, Kif18a, Kiss1r, Kit, Kitl, Kl, Klf3, Lep, Lepr, Lgr4, Lhb, Lhx9,
Lmna, Lmx1a, Mark2, Mcph1, Mmp14, Mpz, Neil1, Nek7, Npc1, Nr5a1, Oca2, Pcna, Pex7, Pgap1, Ggt1, Porcn, Pou1f1, Prkar1a, Pkd1, Prkra, Prm1, Prm2, Psmc3ip, Ptch1, Ptprj,
Rad51c, Rec8, Reln, Rps6ka3, Rtp2, Sh3pxd2b, Slc12a6, Slc45a2, Smarca2, Smtn, Snap25, Spast, Spta1, Sptb, Ss18l1, Syt2, Terc, Tgfb1, Trim37, Trip13, Wnt7a, Zeb1, Zfp143
